# aspartic-type endopeptidase activity (GO:0004190)

Organism: Caenorhabditis elegans
Source: WormEnrichr library Coexpression Predicted GO Molecular Function 2018
Set type: genes predicted for the term from their co-expression with genes already linked to it

Genes (199):
asah-1, Y40H7A.10, cpr-3, nkb-3, flr-1, smf-3, D2030.2, ges-1, lgc-32, apy-1, C31H5.6, Y16B4A.2, ech-7, C49C3.10, pck-2, cyp-35A2, ctsa-4.1, abhd-3.2, gta-1, ads-1, Y7A5A.1, argn-1, lev-11, fut-1, aqp-8,
ugt-2, cest-1.2, alh-11, sek-4, pbo-4, asah-2, lipl-2, ugt-44, cest-1.1, asp-6, F09C8.1, slcf-1, ugt-58, bcmo-2, fat-3, dhs-3, cyp-33C9, Y73B6BL.37, elo-1, ctsa-2, K12H4.7, vha-16, oatr-1, Y32F6B.1, ugt-62,
cpr-4, asp-1, pcp-3, aco-2, nstp-2, acl-12, best-7, pyk-2, R09F10.1, dhcr-24, cest-2.2, nhr-8, cpr-6, gba-4, cyp-34A8, Y47G6A.5, pcp-1, AC3.5, asp-2, abt-4, pcp-2, cat-4, vha-4, fshr-1, nlp-40,
lgmn-1, Y105C5A.24, kin-16, pcp-4, hpo-8, ugt-22, acox-1.6, F19C7.4, alh-8, aqp-7, srp-6, gcst-1, gba-1, cept-1, acox-1.4, elo-6, lipl-1, zipt-2.1, pgp-11, trak-1, ceeh-2, ugt-17, hyl-2, haf-9, fard-1,
cgt-2, rhr-1, R07E3.1, klo-2, fce-1, exc-15, K07E3.4, cpz-2, alh-1, gldc-1, cpr-5, acl-7, gst-36, pgp-3, cpl-1, asp-12, fat-6, sma-10, ugt-41, eppl-1, asp-5, acox-1.5, Y51B9A.9, vha-11, inx-16,
cyp-33C7, ugt-12, mop-25.1, spp-1, nhx-2, ltah-1.2, spp-5, fat-2, pept-1, haf-4, amt-4, asm-3, mrp-3, tnt-2, C18B2.5, lipl-5, vha-6, sulp-2, ctl-2, ugt-18, gcp-2.1, ctsa-1.2, asp-14, F32H5.1, alh-12,
fil-1, asp-8, cyp-34A9, itr-1, best-21, cpr-1, csq-1, hizr-1, hpd-1, spl-1, F35C8.5, best-5, osm-11, got-1.2, pept-2, tpi-1, Y32F6A.4, asp-3, Y32F6A.5, F09G2.1, endu-2, mdh-1, ipgm-1, elo-5, F19C7.2,
cpr-9, pmt-1, asp-4, W02B12.1, C46G7.1, T16G12.1, cest-13, tdo-2, B0303.11, glt-1, ctsa-3.1, fat-4, asm-2, hmit-1.3, bcat-1, sulp-7, ctsa-1.1, mct-3, F56F10.1, elo-2, cah-4, Y65B4BR.1, pmt-2, C26B9.5
